Organism: Homo sapiens
Source: Harmonizome dataset InterPro Predicted Protein Domain Annotations
Set type: protein domain
Association: protein-protein domain associations by sequence similarity to domain signatures
Measurement: association by computational motif search

Genes (50):
MYO15A TLN2 FRMPD4 FARP1 FRMD1 FERMT2 FRMD4B JAK3 EPB41L4A NF2 RDX JAK1 EPB41L4B PTPN3 TLN1 FRMPD3 FRMD3 FRMD8 EZR PTPN21 EPB41L2 FRMD7 PLEKHH1 JAK2 EPB41L5
EPB41L1 PTK2 FRMPD2 MYO10 PTPN4 PLEKHH3 FERMT3 TYK2 FARP2 KRIT1 PTPN14 MYO7B MYO7A FRMD4A PLEKHH2 MYLIP FRMPD1 FRMD5 EPB41 MSN FERMT1 EPB41L3 FRMD6 PTPN13 PTK2B

Gene set: Band 4.1 domain
Link: https://www.ebi.ac.uk/interpro/entry/IPR019749
